# monoamine transmembrane transporter activity (GO:0008504)

Organism: Mus musculus
Source: miEAA, GO Annotations indirect mature

microRNAs (26):
- mmu-miR-105
- mmu-miR-129-1-3p
- mmu-miR-129-2-3p
- mmu-miR-150-5p
- mmu-miR-16-5p
- mmu-miR-1896
- mmu-miR-1983
- mmu-miR-1b-3p
- mmu-miR-291a-3p
- mmu-miR-294-3p
- mmu-miR-295-3p
- mmu-miR-297a-5p
- mmu-miR-302a-3p
- mmu-miR-302b-3p
- mmu-miR-302d-3p
- mmu-miR-3064-5p
- mmu-miR-3085-3p
- mmu-miR-3087-3p
- mmu-miR-3097-5p
- mmu-miR-3110-5p
- mmu-miR-3470b
- mmu-miR-412-3p
- mmu-miR-471-3p
- mmu-miR-5125
- mmu-miR-5127
- mmu-miR-694
